# negative regulation of B cell receptor signaling pathway

Organism: Gallus gallus
Source: Gene Ontology annotations
Aspect: biological process
Evidence codes: IBA biological aspect of ancestor; IEA electronic annotation

Any process that stops, prevents, or reduces the frequency, rate or extent of signaling pathways initiated by the cross-linking of an antigen receptor on a B cell.

Genes annotated directly (2):
- PTPN6 (protein tyrosine phosphatase non-receptor type 6): involved in, IEA
- LPXN (leupaxin): involved in, IBA; IEA

Identifier: GO:0050859
Synonyms: down regulation of B cell receptor signaling pathway; down-regulation of B cell receptor signaling pathway; downregulation of B cell receptor signaling pathway; negative regulation of B cell receptor signalling pathway; negative regulation of B lymphocyte receptor signaling pathway; negative regulation of B lymphocyte receptor signalling pathway
Parent terms: is a regulation of B cell receptor signaling pathway; is a negative regulation of antigen receptor-mediated signaling pathway
Regulates: negatively regulates B cell receptor signaling pathway
